Transcription factor: TLX3 (T cell leukemia homeobox 3)
Species: Homo sapiens
Database: TransmiR v3, ChIP-seq

Level 1: binding at a predicted promoter (57):
- hsa-mir-6880
- hsa-mir-7-3
- hsa-mir-4754
- hsa-mir-1302-10
- hsa-mir-564
- hsa-mir-4704
- hsa-mir-3681
- hsa-mir-10394
- hsa-mir-4526
- hsa-mir-5690
- hsa-mir-640
- hsa-mir-548at
- hsa-mir-7114
- hsa-mir-4539
- hsa-mir-5571
- hsa-mir-4507
- hsa-mir-3680-1
- hsa-mir-650
- hsa-mir-128-2
- hsa-mir-639
- hsa-mir-4690
- hsa-mir-103a-1
- hsa-mir-1537
- hsa-mir-5088
- hsa-mir-146b
- hsa-mir-4746
- hsa-mir-548bb
- hsa-mir-6784
- hsa-mir-4706
- hsa-mir-4538
- hsa-mir-6800
- hsa-mir-6810
- hsa-mir-146a
- hsa-mir-223
- hsa-mir-4999
- hsa-mir-4750
- hsa-mir-4506
- hsa-mir-4530
- hsa-mir-6730
- hsa-mir-6883
- hsa-mir-3119-2
- hsa-mir-4439
- hsa-mir-4688
- hsa-mir-128-1
- hsa-mir-4537
- hsa-mir-151a
- hsa-mir-1284
- hsa-mir-10395
- hsa-mir-5190
- hsa-mir-1972-1
- hsa-mir-320e
- hsa-mir-6721
- hsa-mir-5004
- hsa-mir-3142
- hsa-mir-4437
- hsa-mir-1972-2
- hsa-mir-5010

Level 2: binding at a promoter supported by high-throughput data (66):
hsa-mir-1236, hsa-mir-1244-1, hsa-mir-1248, hsa-mir-1254-1, hsa-mir-1289-1, hsa-mir-148b, hsa-mir-1914, hsa-mir-21, hsa-mir-22, hsa-mir-2277, hsa-mir-301a, hsa-mir-3160-1, hsa-mir-3162, hsa-mir-3165, hsa-mir-3198-2, hsa-mir-3654, hsa-mir-3656, hsa-mir-3940, hsa-mir-4457, hsa-mir-4517, hsa-mir-4518, hsa-mir-454, hsa-mir-4646, hsa-mir-4691, hsa-mir-4721,
hsa-mir-4748, hsa-mir-4781, hsa-mir-4800, hsa-mir-5187, hsa-mir-548aw, hsa-mir-593, hsa-mir-638, hsa-mir-641, hsa-mir-647, hsa-mir-6733, hsa-mir-6743, hsa-mir-6749, hsa-mir-6750, hsa-mir-6758, hsa-mir-6759, hsa-mir-6766, hsa-mir-6769a, hsa-mir-6785, hsa-mir-6786, hsa-mir-6790, hsa-mir-6793, hsa-mir-6802, hsa-mir-6803, hsa-mir-6804, hsa-mir-6805,
hsa-mir-6812, hsa-mir-6816, hsa-mir-6833, hsa-mir-6834, hsa-mir-6847, hsa-mir-6859-3, hsa-mir-6873, hsa-mir-6878, hsa-mir-6885, hsa-mir-6889, hsa-mir-6894, hsa-mir-6895, hsa-mir-7113, hsa-mir-761, hsa-mir-769, hsa-mir-92b
